Organism: Saccharomyces cerevisiae S288C
Source: Gene Ontology annotations
Aspect: biological process
Evidence codes: IBA biological aspect of ancestor; IGI genetic interaction

Genes annotated directly (1):
- FPY1 (flavin adenine dinucleotide pyrophosphatase): involved in, IGI with FMN1 PMID:29902190; IBA

Further genes annotated to more specific terms (9):
FMN1, RIB5, RIB1, OSM1, RIB7, RIB3, RIB2, FAD1, RIB4

GO term: flavin-containing compound metabolic process
The chemical reactions and pathways involving a flavin, any derivative of the dimethylisoalloxazine (7,8-dimethylbenzo[g]pteridine-2,4(3H,10H)-dione) skeleton, with a substituent on the 10 position.
Identifier: GO:0042726
Synonyms: flavin-containing compound metabolism
Parent terms: is a metabolic process
Child terms with annotated genes: riboflavin metabolic process (7); flavin-containing compound biosynthetic process (8); FMN metabolic process (1); flavin adenine dinucleotide metabolic process (2)
